ceh-48 (One cut domain family member) (part 4 of 4)
Caenorhabditis elegans, TF2DNA, genes with a predicted binding site upstream

Predicted targets, continued:
hmit-1.1, spig-4, nduf-7, dkc-1, Y32G9A.13, flcn-1, ugt-40, cft-1, clc-13, gst-23, ncbp-2, B0507.9, abf-1, F25H5.7, T04A8.7, gcy-12, ZC53.1, arrd-5, F48E8.3, fbxa-51, pals-30, Y71G12B.13, H06A10.1, F49E11.8, pqn-21,
srh-228, clec-241, F52H2.3, srd-59, cas-2, F42A6.2, nhx-1, F25E5.5, C32F10.4, srh-113, Y71G12B.35, R11H6.5, nhr-149, C31H5.7, san-1, Y45G12B.2, M163.5, K02D10.4, Y43F8A.2, Y44E3A.1, C49C3.9, T08G11.3, atg-13, B0281.1, mdt-31,
srj-33, Y50D4B.7, C24H11.2, acdh-11, dcs-1, bcc-1, pqbp-1.2, fbxb-96, skr-8, hum-5, T27C10.8, R03H10.7, tbc-1, kvs-4, C26B9.6, haf-2, clec-258, C18H7.11, Y54E5A.2, B0244.11, aly-2, C44C10.10, Y39F10A.2, K11H3.2, C15H11.10,
tir-1, nhr-180, ugt-21, srz-47, slmp-1, col-183, F08F3.6, popl-4, W03D2.11, Y82E9BR.8, cdd-1, T12A2.3, Y57G11C.46, tmyb-1, clec-254, nekl-4, H37A05.4, mtcl-1, tmem-131, srt-17, K12D12.4, R05F9.7, nex-3, C08B11.9, Y57A10C.11,
W06G6.21, rpl-7, K09C6.8, F23B12.1, M02B7.2, K06A9.3, gid-1, F26A3.5, spd-2, M04B2.7, ZK105.6, slc-36.2, W09D10.4, C27D8.1, T05E12.6, best-2, ogdh-2, lron-2, C35C5.10, R02D5.3, C25E10.4, T13A10.2, K10B3.5, C11H1.5, srg-17,
W02D7.6, Y22D7AL.9, T24E12.11, Y51B9A.8, gtf-2A2, hmgr-1, math-44, fhip-1, rocf-1, nhr-230, C05D11.5, zip-2, cut-1, rpl-35, nstp-10, tre-4, etr-1, Y52B11A.19, glct-3, B0207.1, copz-1, srx-108, Y105E8B.9, rde-10, msp-51,
mcm-5, C05G5.7, pals-8, eng-1, Y75B12B.10, hda-1, glct-6, fip-7, fbxc-9, ZK666.11, pqn-83, C14C6.5, rpn-6.1, irld-22, smex-2, dpy-28, F43C11.2, clec-78, phy-2, C05D12.3, clec-75, F36H1.3, col-114, aex-6, cylc-2,
cutl-2, F55A12.5, C13C4.8, did-2, pod-2, fbxb-9, tbc-7, rpoa-12, ZC317.6, irld-51, srh-2, K09H11.5, W10D9.2, VW02B12L.2, pals-33, sdc-2, nlp-2, F22E12.1, M28.10, Y38H6A.3, nssp-49, rif-1.1, cmd-1, R10E4.1, C50E3.12,
Y57A10A.13, set-23, M01D7.9, npr-22, srt-49, Y71A12B.24, sru-30, gcc-2, F40F8.4, ZC190.4, oac-55, csc-1, Y45F10D.14, Y19D10B.6, npp-11, F53A9.6, gtnt-9, ZK1307.8, twk-46, D1022.3, T23H2.3, C18E3.4, fbxc-11, Y116F11B.14, fbxc-5,
C14E2.5, F31B12.4, F55C9.6, tba-5, gcp-2.1, F55D12.2, F47D2.11, ugt-57, mcu-1, npr-37, tth-1, M01E5.4, aex-4, math-37, hlh-1, mdt-10, H27A22.1, sel-2, F52A8.3, hlh-25, srd-23, dmsr-1, sri-14, mrpl-17, C33B4.4,
pcp-5, Y37E11B.5, B0507.8, srx-5, athp-3, vps-2, srw-38, C40A11.8, srj-16, alx-1, ced-1, lgc-40, clec-224, ZK643.2, ceh-53, lsm-8, cka-1, uda-1, snrp-40.2, Y56A3A.7, F56D5.3, Y92H12BR.2, F58B6.1, Y38F2AR.6, F23D12.8,
R02E4.2, ZK177.1, F58E2.2, Y105C5B.1418, spig-16, R04B5.1, unc-37, Y32F6A.4, gcy-19, F31E9.6, Y35H6.3, scl-12, pph-7, ugt-7, B0205.14, C23H3.9, R11D1.2, mpz-6, srxa-14, cdr-2, F28A10.10, srsx-28, Y113G7B.15, his-1, zip-12,
Y50E8A.10, Y71H2AM.1, fbxb-63, srd-21, cest-2.3, F38H4.4, F02E9.5, F38B6.7, farl-11, Y38C1BA.4, lin-49, tag-325, fbxb-83, unc-97, R05D3.6, lgc-28, C08F1.6, srlf-26, nssp-62, Y53F4B.9, srlf-36, thn-1, Y71A12B.11, coa-6, fbxc-22,
C35D10.1, C24H10.2, epg-3, F54F7.3, C06A12.8, mltn-3, F46B3.9, set-18, T10E9.6, sdha-2, T07F10.3, Y47H9A.1, F55C9.14, Y50D4A.5, ZK418.7, Y55D5A.1, T05G5.1, T10B5.3, rict-1, ddx-10, twk-23, txbp-3, T27A1.3, chil-17, W01F3.2,
apr-1, ZK546.2, C36C5.4, nhr-290, twk-37, dmsr-10, perm-3, sac-2, F47C12.12, math-14, txt-1, mlc-6, spot-1, C39E9.8, D2024.4, W09B7.1, bli-5, T24C12.1, slc-17.5, spe-15, glct-5, cnp-2, sdz-28, R04A9.1, lin-32,
F14D7.8, mage-1, srx-120, irld-8, F44B9.8, ulp-1, F09C6.16, F07G6.3, nhr-211, Y47D7A.13, mjl-1, rsf-1, R01H2.2, ttbk-7, ric-3, F53H8.3, aqp-4, F36H12.5, lmbr-1, C34F6.9, C53B4.2, T04B2.8, D1086.10, C49A9.5, K09H9.1,
glr-6, F19C7.6, K02B12.2, cya-2, cox-6A, perm-1, oma-2, ZK792.5, msrp-6, Y47D7A.6, aps-2, lgc-19, dhc-1, T28C12.5, ZK822.1, sec-23, arf-1, clec-161, nstp-9, Y38H8A.2, srz-74, R160.10, mut-16, C44C11.6, str-158,
lgg-3, T20B6.1, dhsl-4, lsy-22, C49A9.9, plpp-1.2, blos-1, madd-4, txdc-12.2, ttr-23, htas-1, ztf-1, mob-3, clec-6, Y6E2A.1, slc-25A21, C15H9.2, ZK1248.5, ZK177.11, rps-3, F29A7.6, pph-6, C09E7.4, F56H6.13, Y110A2AL.3,
srx-20, pals-15, prx-10, ZK858.8, his-51, T09E11.3, fbxb-111, Y71G12B.5, nssp-41, cdk-9, grd-11, srt-5, R10H10.7, C09D4.1, sra-17, ceh-22, dos-2, C39D10.7, T22D1.18, nrf-6, fbxb-41, C13A2.10, tag-344, gst-20, syd-9,
let-756, nhr-167, ddo-3, pqn-84, irld-24, fbxb-17, F38G1.3, W05F2.8, ZK792.4, ZK380.2, Y54E10A.10, scl-25, sdz-3, F07H5.13, col-37, hrpu-2, frl-1, col-156, R160.6, txdc-12.1, pir-2, trpl-4, M18.3, F45H10.2, lim-8,
F16B4.5, D1046.4, prx-1, F57G12.2, kola-2, Y48E1C.1, hut-1, nhr-69, Y57E12B.1, T26A8.3, pot-1, gon-2, Y110A2AL.9, C25F9.6, mstr-1, far-8, nhr-92, dhhc-8, bath-4, ndrr-2, spcs-3, moc-5, B0244.10, unc-64, jph-1,
arx-4, pcf-11, dnj-8, F13H10.9, sqv-1, Y69A2AR.16, fbxc-14, Y41C4A.21, Y76B12C.3, str-33, F46C3.7, metl-1, gid-7, C50F2.2, ZK973.11, ZK858.5, tmed-10, comt-4, imp-1, tftc-1, tdc-1, puf-11, C04E6.5, C02F12.5, math-46,
W06H8.2, Y65B4A.9, clc-20, mir-8199, Y106G6H.14, fut-1, elpc-4, btb-6, Y20C6A.1, gcl-1, C34H4.1, Y43F8B.7, ain-2, cht-4, F52C12.6, Y73B3B.3, srw-53, hrg-14, M03C11.1, B0410.3, ins-13, clec-227, eco-1, rpl-3, del-6,
spig-1, lgc-12, Y17G9A.4, skpo-1, R12B2.8, math-25, disl-2, lgc-26, puf-8, gbh-2, D1081.11, tab-1, EEED8.4, lst-5, ceh-2, dur-1, T23B12.5, fbxa-111, din-1, csr-1, Y116A8C.33, plc-1, cysl-2, str-260, T27F6.7,
C40A11.4, K10G6.5, decr-1.1, ncs-1, grl-2, sec-24.2, F09C6.15, srm-6, M01H9.5, smz-2, B0285.3, ztf-17, gpx-3, ZK112.4, smc-6, C24A11.5, fbxa-156, ZK512.2, vhl-1, W04G5.4, nssp-79, dbd-6, bath-3, sup-35, metl-5,
Y116A8C.465, F07G6.5, cfap-36, C01A2.1, srm-4, cdk-12, npp-20, W10C6.2, hum-6, srz-12, W09G3.7, gip-1, F17C11.1, C04G6.2, K09C4.1, F47E1.17, ugt-26, Y102A5C.36, Y67A6A.1, C24H10.4, K10H10.12, Y54G2A.73, elt-2, T25B9.12, srv-10,
W03H9.1, letm-1, F55F3.4, nspd-4, abhd-11.2, dpm-1, srh-49, smg-8, spe-36, hach-1, gnrr-1, K12H6.9, madf-3, F10D7.4, C17C3.1, ttr-37, Y56A3A.28, srz-103, srd-55, sti-1, F59H6.14, Y105E8A.2, nhr-132, rei-1, F55A4.7,
eif-3.G, cope-1, T10G3.1, der-2, unc-13, sulp-5, C39B10.3, R04E5.7, npr-14, T07C12.10, dmsr-9, Y71F9AL.10, C09F9.2, his-35, C24H12.1, ZK849.6, ZK757.1, C35A5.11, C47E12.2, Y39F10C.3, pfd-1, bgnt-1.4, Y48G1A.1, ZC373.3, srw-8,
nhr-174, R09A1.3, Y38A10A.11, fsn-1, tyr-6, K05F6.4, him-17, C15H9.5, ddi-1, lido-18, cls-3, dpy-26, C17C3.3, sek-3, nhr-201, hcp-2, Y57A10A.1, nhr-210, dnj-24, F56H6.1, mai-2, F54H5.5, fbxa-194, fdr-1, Y48G9A.9,
ced-8, kup-1, srh-80, Y116F11B.13, zig-5, H20J04.9, irg-8, T16A1.5, pat-4, Y75B8A.7, dpyd-1, C04E6.8, C41G7.7, egl-43, ndub-6, C47E8.3, fbxa-39, bus-6, nmur-2, K04F1.8, W04E12.5, fig-1, T26H5.9, ugt-11, C54F6.17,
C02F5.13, T25B9.6, Y53F4B.19, glo-1, nssp-37, rme-6, mab-20, ncs-5, F53E10.3, cdr-4, F17C11.11, ugt-1, T24E12.13, ent-1, vab-3, H18N23.2, calf-1, pyk-1, F53B1.8, F36D1.14, T21C9.11, K08H2.4, dhs-15, fbxa-163, nhr-32,
div-1, srw-51, sru-17, mars-1, ZC477.2, srh-27, C34C12.8, C18A3.10, hlh-8, T21E3.2, Y110A2AL.10, C18A3.3, C25H3.7, gpc-2, coq-4, C29F7.3, metl-9, srh-288, M162.15, best-3, Y116F11B.11, gfrl-1, F23F1.5, rtcb-1, F36H12.15,
cuti-1, C37H5.14, ora-1, F41G3.6, madf-9, Y69A2AR.12, rars-1, sri-26, svh-11, Y40B10A.4, Y47D3A.32, F45F2.11, haao-1, K11C4.2, hrpk-1, T24C12.3, isy-1, F25B5.6, F58A4.2, acs-19, F08B12.4, trpp-6, yju-2, prp-9, bli-4,
myo-6, R106.5, T03F1.12, dnbp-1, ttc-5, Y49E10.16, F16C3.1, F47B3.2, ZK84.2, affl-2, zfh-2, taf-13, fmo-2, hcp-1, T19B10.2, F31A3.5, Y39G8B.9, W01A8.6, pfkb-1.2, swt-7, msp-59, hpo-19, C10E2.2, M03D4.4, snb-1,
T05F1.13, F09E5.8, K01A12.4, cyb-2.1, F55F10.3, pes-4, srh-115, srx-47, fbxa-158, dpy-14, ubc-9, srx-128, K09E9.1, C10G11.1, mrpl-23, nep-3, gpaa-1, npr-44, srx-46, Y55D5A.4, Y95D11A.1, T04C12.11, syp-1, F08F1.3, F09E10.6,
lis-1, nstp-2, srsx-10, R05G6.4, C39E9.12, arl-6, ulp-4, emr-1, fbxc-54, snr-6, K05F6.10, mals-1, F11D5.5, Y54F10BM.6, mdt-19, sre-2, F14F8.14, cwp-5, C01F1.6, C50E10.2, tag-209, rbm-39, set-24, T25G12.6, rsks-1,
tsfm-1, srh-36, fubl-4, pes-2.1, srj-32, eel-1, emb-5, hsd-1, K02F6.8, C54D10.4, spig-6, cyn-6, Y37H2A.13, T25B2.1, ZK1098.12, Y105C5A.1270, clec-46, T27A3.8, H14A12.5, F40G12.11, pals-32, C41H7.2, Y74C10AR.2, F02C12.3, btb-18,
folt-2, fbxc-32, cest-32, Y39B6A.42, srr-9, Y54G2A.40, lurp-4, T28F4.6, C38D9.2, cutl-15, ptp-1, W04A4.6, K10G4.10, elo-2, Y67D8C.9, F38A6.4, C18F10.9, ral-1, C15C7.4, twk-32, Y110A2AL.1, spe-9, Y66D12A.24, W04C9.6, C01G10.5,
hecw-1, Y53G8AM.8, W10G11.2, pqbp-1.1, gut-2, K04G7.1, gphr-1, msp-74, nsun-5, clec-12, trpp-10, cox-6B, C34C6.3, fbxb-92, F02C12.2, B0336.7, unc-58, T02G5.4, srt-7, Y17G9A.3, F19B10.5, srt-55, F13E9.13, T27A1.2, pst-2,
fbxa-10, clc-2, F26A1.6, R05H11.1, ced-3, F43C11.1, lev-9, C49C3.6, M02D8.2, cest-30, fbxa-206, prx-2, F14B4.1, smg-1, C46H11.7, F16B12.1, fbf-1, C33D9.3, ell-1, W06G6.11, lin-23, ctdh-1, lron-10, srd-1, Y39A1A.18,
pdfr-1, W03G1.5, srt-19, C16C8.16, chts-1, F32D8.15, fbxa-196, F44D12.10, Y54E10A.13, ule-5, C01G12.16, srt-18, sir-2.1, vap-1, C37A5.5, sol-1, T26C5.4, tag-123, spia-1, srj-20, Y42H9AR.4, clc-28, T07D3.4, F46F11.8, R06C7.2,
C08E8.3, ces-2, C36E6.2, BE10.4, simr-1, srxa-5, dscc-1, rrf-3, C37C3.9, srh-270, Y43F8C.9, egl-8, scvp-1, Y69H2.7, W02B3.7, lido-5, C15H9.11, mrpl-46, str-139, F47B10.4, T06H11.5, Y119C1B.3, fbxb-117, mig-17, F31F7.1,
fbxa-151, intk-1, ZK228.13, R09E10.6, dnj-20, F10G2.7, rsy-1, T07A5.1, sre-8, D2030.12, C16C8.4, cup-15, epg-9, set-10, T14B4.3, C07A4.3, tag-296, Y57G11A.5, rpb-8, atfs-1, rpt-6, K01D12.9, M05B5.3, C50B6.1, T01C3.3,
spp-3, twk-3, C55A1.15, F47B7.5, ceh-100, skr-7, pqn-87, Y41C4A.12, klc-2, riok-2, K08D8.3, ppgn-1, npr-27, F01G4.6, F11E6.6, glc-3, spl-3, clec-225, hlh-16, F28B4.4, str-153, daf-12, C50E3.2, F43E2.9, T25D10.1,
B0303.16, otpl-4, Y19D10A.2, K10D6.4, grl-14, T20D3.6, nhx-3, rbc-2, str-73, cwn-1, F29B9.8, F22E12.3, ZK673.2, C27C12.4, pqn-92, phat-6, R11H6.4, F47G6.3, him-10, let-4, dhgd-1, agl-1, srb-16, lys-6, semo-1,
exc-5, gln-3, srg-69, F34D10.4, F25B3.4, ceh-37, gasr-8, C34F11.2, Y39B6A.41, D2096.6, srpa-68, srz-31, npp-25, ZC196.5, car-1, fbxa-78, E01G4.3, pole-4, dhhc-7, ekl-1, Y47D3A.14, ppk-2, Y52E8A.2, F56A4.10, T03G11.9,
abf-5, lron-1, glb-25, F48F7.6, hda-2, C25F6.1, drr-1, clec-163, irld-42, C43F9.11, C13A2.2, ubr-4, srd-47, ufd-1, jip-1, col-54, frpr-2, W04A8.3, F23B12.4, sra-8, fbxa-215, F36D3.1, F58A6.2, C29E4.10, ceh-76,
lsd-1, C06H5.11, cest-29, F11E6.4, B0454.6, nhr-47, ttr-3, egas-3, clec-7, Y18D10A.4, smgl-1, tufm-2, pals-3, prdx-2, etfb-1, E02C12.8, M03F4.6, bpnt-1, F58E6.13, F10A3.17, F38E9.1, uncp-18, pud-1.1, icln-1, T01H3.5,
pid-4, pbs-2, F53B6.7, R119.5, str-101, ncx-3, srw-123, C04C3.14, M02A10.1, F35E2.8, math-17, Y53F4B.16, Y53F4B.51, srw-103, irld-52, clpr-2, pals-18, fan-1, ech-8, C31H2.3, nssp-20, ceh-60, cka-2, lact-7, ubxn-4,
blos-9, tmem-184, ZK1236.5, kal-1, odd-1, F21H7.5, btb-7, fbxa-140, Y14H12B.1, abf-3, gskl-1, M01G5.1, rps-4, F09D12.2, cpsf-4, prp-8, npp-4, F26A1.7, C26C6.6, dyn-1, grk-2, Y105C5B.9, str-181, F16B12.5, fbxa-107,
F45G2.7, D2096.5, M02F4.2, Y39A1A.22, T04C12.8, F41H10.12, tut-2, lurp-3, T27E4.5, C35A11.3, C04F12.7, C15H9.4, taf-6.2, nhr-154, srj-4, F02A9.1, chil-28, Y34D9A.7, elpc-3, sre-6, irg-1, F57B7.2, R04F11.3, ehn-3, C09B9.2,
kars-1, 21ur-10290, B0024.11, Y116A8A.150, Y32G9A.11, apm-3, nssp-59, plc-4, gln-2, K02F6.5, K02E7.12, best-20, tmem-135, fbxc-19, C07H6.9, ugt-54, clpr-1, atg-7, sru-26, gba-3, Y6G8.9, mcp-1, nhr-247, ify-1, C45B11.5,
rnp-1, Y46G5A.38, pgp-3, F42A10.9, ref-2, gpd-3, vha-1, C52E2.4, spe-48, ncl-1, rnf-145, trx-1, pqn-51, vps-13A, pes-2.2, tyr-3, hst-1, ifta-1, Y105C5B.11, F58D5.6, R06B10.7, ZK512.8, B0250.8, Y7A5A.8, C18B2.3,
srz-38, cest-34, adbp-2, ZC395.4, srw-79, stdh-2, Y54G2A.50, sqr-1, tsr-1, pold-2, H04M03.12, nhr-80, Y37F4.5, mtm-3, nhr-25, Y41C4A.11, golg-5, phac-1, lbp-2, clec-108, ints-3, ost-1, nhr-118, srw-24, end-1,
fdgt-2, F48A9.1, ZK945.7, rmh-2, lgc-54, str-79, T07H6.4, B0244.4, pezo-1, tmem-231, srh-301, sri-16, C34E11.4, rgs-2, rpb-12, dhfr-1, T22C8.3, T26H8.5, irk-2, Y32F6A.5, sqrd-1, gtnt-44, srh-201, B0334.10, T10E9.5,
ZK896.1, Y57G11C.1144, F23D12.10, toe-4, arrd-2, K11E4.1, K10D11.7, wac-1.2, gro-1, old-1, B0563.18, mys-4, abhd-3.1, T06D8.9, sru-48, rab-33, F26A3.7, Y52B11A.20, F26F2.9, mboa-6, T05C3.6, glct-2, T15B12.2, F09C8.1, C31G12.1,
Y49F6B.12, str-177, daf-8, C06H5.8, K04H4.5, Y48C3A.5, F56B3.4, atg-4.2, amdh-1, F58F9.11, wshc-4, F28A10.2, srd-45, hinf-1, gtnt-5, Y49F6C.2, ZK813.5, VY10G11R.1, F53B2.8, pfd-2, srsx-6, pals-17, srh-11, D1025.11, haps-1,
C46F2.1, Y94H6A.12, oig-2, gtf-2H4, ZK593.9, fbxb-53, Y7A5A.20, fbxa-211, gldi-5, mvb-12, F23D12.4, mab-5, Y38H6A.5, clec-32, cap-1, srh-295, 21ur-11407, srx-38, dct-8, ckb-3, F47B8.2, F41B4.3, hosl-1, T03F7.7, K08D10.13,
F20E11.7, fbxa-126, dhhc-11, swsn-3, C53A5.11, ztf-27, pod-1, bcs-1, C26E6.1, Y71A12B.25, Y14H12A.1, srx-130, clec-25, let-526, T27A8.3, srm-3, inx-8, oac-24, sri-10, pup-3, apc-17, grif-1, sdz-34, wee-1.1, nhr-65,
Y32G9A.12, T22G5.1, C13A10.1, F47D12.3, mtg-1, wrt-7, K02E7.4, unc-9, nosr-1, snx-17, C01A2.2, nhr-41, sdz-7, sru-45, F16G10.10, mes-2, Y73B3B.1, T23F6.2, epg-2, cyts-1, F29D10.3, Y1B5A.1, fbxb-65, max-2, clec-194,
puf-9, Y39F10C.1, cbpl-1, F28A10.4, zfp-2, syp-5, M116.2, mask-1, ZK632.14, atat-2, kxd-1, dkf-2, fbxb-106, W09C3.1, pud-2.2, ncx-9, mdt-9, C31B8.12, ZC239.2, T19A6.4, R144.19, best-12, nhr-79, F46G10.1, F07E5.7,
ttr-14, ddx-35, C46A5.4, mboa-4, bckd-1A, F46H5.3, eipr-1, sao-1, B0034.7, fog-3, mls-2, ZC449.1, srbc-15, C06E7.2, F56C3.8, C14B9.3, clec-104, F48C1.11, erfa-1, bath-19, phf-15, C56E6.9, T10D4.15, exp-2, skr-12,
srw-61, F58E2.4, K08E4.8, haf-8, F10C1.3, alg-1, Y47A7.2, R09E10.10, F56D6.14, F09B12.3, srbc-55, cutl-19, unc-120, scc-2, F53C11.4, Y37A1A.4, Y97E10AR.8, sec-22, ttbk-5, T03F6.3, T10E9.1, col-186, srh-298, hpo-18, C04E7.4,
T16A1.4, R02F2.6, skr-6, srh-4, T25G12.3, C29F9.9, pigu-1, Y51H4A.1, clc-23, dod-17, pgp-11, M195.4, nssp-61, D1086.8, clc-12, henn-1, T05C12.8, htrl-1, F31A9.2, spch-1, Y53G8B.3, cpt-5, phat-8, aex-5, ucr-1,
Y38H8A.7, copd-1, cnc-11, clec-187, wrn-1, F58F9.4, F43C11.5, bca-2, moc-1, C10A4.1, F20D6.1, bam-2, mks-1, pigg-1, famk-1, F52E1.14, clec-234, C25D7.5, C52A11.3, W02D7.9, F11E6.8, cal-1, Y54E10A.11, R12E2.11, Y116F11B.8,
nhr-143, Y48G8AL.7, nlp-64, abf-4, W03D8.2, Y41C4A.17, rom-4, spv-1, pygo-1, stip-1, R06B9.5, F44E5.1, hrpr-1, gplb-1, F19B10.4, fbxa-79, nhr-86, ugt-6, C56E6.2, Y41D4B.17, F38H4.6, Y39A3A.3, nspa-2, R148.7, F40G9.12,
T08D2.5, str-55, clec-245, nlp-46, mltn-5, plpp-1.1, C35D10.6, pugs-5, nep-11, str-151, T04C12.7, mxl-3, T25D1.2, eif-4A3, C01B4.8, ZK783.6, F42A6.6, Y75B8A.31, asd-1, gpa-18, eif-2alpha, srx-137, pqn-53, dsl-1, wip-1,
bus-8, R02F2.8, nipa-1, rga-3, F36D1.10, ZK1055.4, R11F4.1, F28B3.1, Y43F8C.13, ZC373.5, oac-8, srd-13, dcn-1, clec-178, C45G9.10, C25A8.5, C24H12.11, acdh-8, sec-61.B, erm-1, F02C12.1, sra-20, F17E9.4, F10D11.4, tag-72,
ZK1240.1, B0457.4, pcm-1, W03D8.8, F08F1.9, mdt-21, Y65B4A.7, ceh-99, rike-1, Y97E10AR.4, rpl-37.1, Y54G2A.32, F59B2.12, math-32, mtm-1, K08E4.2, F23B2.10, F44E7.4, T12B5.15, T07E3.2, F49E11.7, ist-1, Y47D3A.21, Y43F8C.18, exp-1,
tns-1, arl-13, Y53F4B.20, ZK185.5, K11C4.1, F59B2.3, W06B4.1, F54B3.2, Y9C9A.13, frm-4, plp-1, pkal-1, nhr-135, Y46D2A.1, nhx-8, sru-4, C03G6.6, C44C10.3, srd-25, nth-1, Y97E10AR.1, rpoa-2, F43C11.6, gly-4, vha-11,
C34C6.9, asg-1, T22C1.12, R10E4.3, enu-3.2, K08D8.4, mrpl-21, coq-3, tkr-2, F39H2.3, W09C5.12, Y81B9A.4, pde-5, eif-3.B, tag-329, F38E1.3, tag-314, nssp-46, CD4.8, Y116A8C.38, rpl-26, B0228.1, Y79H2A.3, K06B4.15, C54E10.1,
C18E9.5, clec-189, ZK622.1, dyrb-1, rsp-1, nhr-125, Y42H9AR.5, srg-24, rfth-1, srlf-4, str-67, ugt-15, dhs-24, F27C1.11, C04G6.4, lec-9, snb-7, grsp-2, mab-10, 21ur-15319, K02E2.1, mdf-2, F42A9.7, B0205.13, F13G3.12,
C50F4.16, M01B2.8, T23G7.3, ZK218.8, idh-2, Y75D11A.2, lin-15B, cld-9, F49D11.7, ZK686.1, T13H5.1, F49C5.11, srb-13, Y87G2A.18, dlat-1, srsx-13, gtf-2H2C, lst-2, F08A8.5, bris-1, K10C2.8, sams-3, F33D11.7, F22H10.2, Y62E10A.3,
C09D4.3, srw-117, F43C11.11, spp-6, nhr-235, ttr-18, toc-1, C33D3.4, gly-8, twk-26, sph-1, zgpa-1, ccf-1, str-180, F44F4.15, gad-2, ZK669.5, toe-1, ept-1, K12C11.7, nlp-88, png-1, B0393.9, mog-2, dcap-2,
ZC168.2, alh-2, F11F1.1, hse-5, sre-39, fmo-5, pxf-1, sri-19, unc-76, Y48G1BR.1, C45B2.6, C49G7.6, R160.4, dnj-12, mtd-1, sucl-2, clec-18, ZK973.4, cnp-3, T04A6.3, nmur-3, nhr-270, fbxa-85, rps-25, set-22,
nhr-96, pei-1, mrps-11, srj-27, eri-3, F22G12.4, C35E7.5, Y53C12A.6, cyp-35D1, srg-28, gtnt-48, fbxa-168, T02C1.1, nssp-1, Y51A2D.8, R04A9.7, F49B2.7, F13H10.6, sars-2, tres-1, clec-191, arrd-11, Y73C8C.4, mbk-2, nas-37,
elt-4, T28A8.3, C29F9.2, his-5, C46H11.1, K02C4.2, set-17, AC8.12, fbxa-144, C16A3.6, E01A2.8, aman-3, tmem-258, fbxa-192, C12D12.3, age-1, T06C12.14, Y45F10C.1, C18D4.6, Y39G10AL.1, gsp-3, unc-130, gtnt-30, trmt-10A, act-2,
F23D12.7, F36D1.4, F38A1.8, F11C7.7, F47B10.9, R10E4.11, acox-1.2, sec-11, C18B2.4, bath-1, irld-61, ogdh-1, tebp-2, M6.11, Y69H2.1, cyp-35A3, F11A5.6, C46F11.6, ZK856.4, coa-5, T15B7.17, fdx-2, Y71F9AR.4, str-56, stau-1,
zmp-6, clc-19, Y46H3A.5, Y17G7B.12, Y67A10A.15, AH9.4, srx-90, haf-9, C54D10.13, sups-1, F12F6.1, rab-6.2, C17B7.5, F15D3.5, Y76B12C.6, Y113G7A.12, D2062.13, F55C9.15, Y106G6D.6, mxl-2, T06E6.1, str-64, srh-87, gtnt-53, Y48C3A.1,
F43E2.11, F58E2.5, ncs-3, M70.3, ZK177.9, eif-2Bepsilon, srt-26, cdc-50.B, T16G1.18, ZK669.3, C37C3.11, mtp-18, orc-5, fbxa-161, efl-2, Y54F10AL.1, nmy-2, Y65B4BL.1, srsx-30, sre-43, C44B9.3, F57F4.2, dom-3, C04A11.2, srh-116,
grl-11, Y38F2AL.6, T22D1.8, Y51F10.7, fshr-1, mecr-1, nlp-90, T04G9.7, Y105E8B.6, mter-4, K02F3.12, C08E8.9, pgph-3, srd-7, rpc-11, hil-3, sre-33, plr-1, F23A7.1, orc-3, lips-2, met-2, T09B9.1, T05C1.1, ZK484.3,
F56G4.7, nssp-74, C15F1.1, ZK418.2, clp-6, sru-11, F49H6.12, cest-9.2, bag-1, fbxa-99, tra-4, T28B8.4, haf-7, T08G3.13, F08B6.1, R13H7.2, ZK673.1, F31F7.3, lgc-6, F26D2.15, djr-1.2, trm-2A, F21H7.3, sna-3, Y37E3.19,
B0198.2, C33A12.3, rpl-10a, C04F12.16, arrd-8, lpl-1, Y53G8AR.6, srx-95, F40G9.18, Y73B3A.9, aph-2, W03D2.6, F26F12.5, kbp-3, srx-134, ubc-6, lipl-4, T08D2.2, C33G3.6, rom-2, F18G5.5, C18G1.9, Y73B3A.4, Y105C5A.1, rpa-4,
vps-51, F47G9.4, W06F12.2, srd-53, nhr-61, fib-1, Y48E1B.3, cox-5B, akap-1, srv-15, F32E10.8, txt-9, R08C7.11, AC8.7, lin-56, apb-3, Y62H9A.2, C35E7.6, cey-1, sid-3, B0454.5, F46B6.6, gtf-2E1, F52C6.3, spg-20,
C24H11.5, F38E11.9, F37A8.1, rpl-22, Y46G5A.7, str-31, oac-54, srh-193, enpp-1, cuc-1, sri-6, Y80D3A.8, snf-11, txt-17, F59A3.7, B0361.4, F49F1.5, fnta-1, B0336.12, unc-105, lcmt-1, mppa-1, ZK470.6, gcy-14, zer-1,
srlf-28, cids-1, rcor-1, mct-2, Y26G10.5, supr-1, T06C12.11, T20F7.3, F02D8.9, msp-57, ceh-83, htz-1, idpp-4, C48B6.4, sgk-1, C46C2.3, F36D4.4, rec-8, Y4C6B.3, ztf-7, srh-16, srh-172, dsh-1, tric-1B.2, parg-1,
cpg-9, ZK909.6, chl-1, kle-2, Y40H7A.9, ZK1320.11, ctsa-1.2, nspb-3, col-79, srh-216, rpl-14, nhr-244, H14E04.4, kola-3, oac-5, ZC449.7, abcf-2, K04G11.3, Y48G8AR.2, serp-1.1, Y18H1A.4, K07F5.12, hsp-75, Y23H5B.8, immt-1,
C16C10.13, Y45F10D.2, btb-17, F52D10.2, morc-1, try-8, M110.3, dbr-1, col-105, srm-5, F10C2.7, F17A9.5, ttr-19, bcat-1, wrt-1, cyn-4, srj-24, cyk-1, hlh-6, K11D12.12, C55A6.10, srz-24, clc-18, fer-1, F58D12.1,
wago-1, srx-62, Y51H4A.8, Y92H12BL.1, clec-219, clec-249, nhr-77, col-14, ccpp-1, picd-1, adah-1, fbxc-18, asp-7, dnj-26, gex-2, ndx-2, F55F1.2, glb-27, ugt-62, fbxc-4, gly-3, Y39H10B.3, D1086.1, srw-133, F20E11.18,
catp-4, eif-2A, ZK899.7, set-28, tag-180, clec-160, gtnt-58, Y53H1C.3, K12H6.2, cng-2, vrk-1, qars-1, C07B5.6, srh-102, hap-1, atx-3, R09F10.3, usp-4, dhs-7, Y38H8A.12, znfx-1, ZK1307.4, Y9C9A.16, dmd-4, srt-20,
F02A9.7, sre-42, C07G1.6, mdt-27, Y75D11A.1, sru-40, F53H1.4, clec-228, ZK930.7, fbxb-51, R09E10.2, lipt-1, T19E7.6, K12H4.3, unc-41, sumv-1, ced-7, C16C8.11, ZC239.5, C08G9.2, D1065.3, srsy-1, imph-1, F41C3.8, mdt-28,
acbp-3, sos-1, sdhb-1, srx-36, nlp-25, try-11, unc-6, EGAP2.2, fbxa-35, F41G3.2, clec-190, mrpl-12, lin-38, R06A10.1, dpy-5, C28F5.4, Y105E8A.27, twk-33, ZK353.4, F10E9.2, T08G5.9, F53A2.3, ife-1, C50F7.9, str-12,
rsa-2, glb-23, T04G9.6, ebp-3, gpx-6, F12F6.8, try-16, Y82E9BR.18, srx-60, ostd-1, srh-17, F42F12.11, Y59E9AL.4, ZK1098.3, col-7, F26A1.9, stn-2, otpl-8, elt-1, C18F10.2, Y57G11C.14, dcr-1, Y105C5B.1, Y41D4B.15, F19G12.9,
F33E2.5, Y39E4B.13, laf-1, grl-30, F25D1.5, T19C3.4, Y47G6A.7, srd-17, unc-23, pdtf-1, Y53F4B.11, Y73E7A.8, mog-1, eat-4, Y111B2A.27, K09G1.1, sre-7, R09D1.13, suox-1, ech-4, F48E8.2, M28.9, cpsf-1, ipla-5, B0495.9,
Y54G2A.16, T05H4.3, ZK643.6, B0302.4, grl-17, sng-1, dhs-11, noca-1, nhr-285, lsy-13, C54E10.3, Y82E9BR.2, F26D11.2, C01G8.1, F15D4.5, F35E2.5, Y26E6A.2, eri-5, T09E11.6, his-4, tbh-1, klp-12, C18D11.3, C08F11.2, gsy-1,
Y47G6A.33, clh-5, npr-10, sri-50, ttbk-2.1, math-42, Y45F10B.3, Y55F3AM.9, cyp-13A4, maph-9, daf-14, F23C8.11, rle-1, fbxa-142, F27D4.6, nhr-67, tag-115, sre-54, K04F10.3, scpl-4, T20D4.3, F11E6.10, ints-9, C37A2.8, sru-15,
hex-3, clp-2, C02B8.7, F15D3.4, Y50E8A.12, K02C4.5, gld-1, C27F2.6, ZK546.19, tbx-30, str-23, tsr-2, mrps-10, W09C5.1, T04F3.4, F26F2.5, best-25, ZK105.1, H21P03.10, F46B6.9, T15B7.10, lin-12, T16G1.4, rpia-1, F53F10.8,
acd-5, spsb-2, T02H6.8, Y47H10A.5, C06C3.10, ceh-12, C04F12.12, C10H11.7, fbxa-176, nhr-40, Y39A1A.21, F46G11.2, nhr-182, srlf-24, C27F2.7, B0563.8, tos-1, sdc-1, Y46E12BL.2, lgc-16, sulp-8, garr-1, F34H10.5, lin-24, F55F8.8,
B0273.1, W03G9.5, mtm-9, sra-18, srbc-71, ins-7, kcnl-1, clec-128, Y57G11B.2, T09E11.9, nas-13, F34D10.9, enee-1, zmp-5, acl-1, ftr-1, acs-11, clec-213, flr-1, W09C2.8, bus-1, M116.5, ifas-2, sdz-9, fbxa-222,
nas-17, pgp-2, K06B4.3, C02F5.12, C03D6.1, F40F8.1, mgrn-1, vit-5, unc-77, semi-1, F39B2.3, unc-43, rab-5, Y69E1A.5, Y54G11A.9, egc-3, sdz-25, C08E3.13, max-1, Y106G6E.8, ZK1236.9, F46A8.8, R04A9.3, nhr-155, C45H4.14,
nhr-105, C15C8.4, C29F5.1, ilys-2, itx-1, srx-17, ppm-1.H, F48G7.12, irld-37, fbxb-84, Y40B1A.2, C16A11.2, tceb-3, T07D4.2, F53G12.13, E02H9.2, K09F6.11, Y38H6C.24, wars-1, tat-1, clec-102, F52B5.7, math-43, C52B9.8, srh-258,
srw-13, srh-181, F13H8.11, C10C5.5, Y37E11B.6, dct-1, W05H9.4, egl-21, lys-1, ugt-49, npr-35, cyb-3, lido-8, unc-50, C41D11.4, snt-4, Y59A8B.26, D1007.10, W02H5.9, Y46G5A.39, mrpl-34, M01D7.1, 21ur-2108, F14F7.5, C01B10.44,
men-1, F53G2.3, C25A1.1, cest-31, Y45F10B.15, kin-4, spp-11, F53F10.1, Y111B2A.2, Y37E11AM.2, spas-1, F29A7.3, aars-1, sre-44, C45B11.6, gon-4, knl-2, M01E10.3, nssp-91, avr-14, F26G1.11, C06E2.2, K08C9.5, T05A12.3, aco-1,
ZK154.4, Y113G7B.11, clec-185, K12H4.5, B0545.4, C49A9.3, Y73E7A.1, Y64G10A.10, C10G11.8, lec-10, acr-14, ctsa-1.1, olrn-1, Y22D7AR.7, spe-39, pqn-10, srw-72, fbxc-43, Y66D12A.3, tbc-6, hlb-1, dlhd-1, nifk-1, B0393.4, cdkr-3,
rps-24, fbxb-71, F38B6.3, dod-19, Y94H6A.7, mksr-2, F54C1.8, T11B7.5, nhr-90, txdc-15, C01G12.13, polq-1, eat-3, F25H8.2, T22B3.3, C46F11.5, fbxa-53, W04E12.9, srbc-78, srbc-18, F36A2.11, Y105C5B.5, sre-28, wwp-1, snf-6,
Y105C5A.1273, madf-11, baf-1, C34F11.5, nrde-3, F32A11.1, flor-1, sulp-6, Y24F12A.1, nhr-175, str-71, Y62H9A.9, vps-18, pqn-31, C06C6.7, rabs-5, Y37H9A.2, hxk-2, Y54E2A.7, tbx-42, Y110A7A.9, gna-2, fbxa-179, sym-1, ttbk-2.2,
F21G4.1, C37H5.5, srw-107, F43D2.6, gtnt-47, nssp-33, F17C8.7, lex-1, Y82E9BL.2, F54D12.10, T28A11.18, T09E11.10, gcy-25, rpl-17, nssp-81, ZC477.3, F20G2.3, F42C5.4, nhr-187, C05C8.7, C01G6.9, trcs-2, F11A10.5, nsun-1, srd-50,
nhr-57, txt-5, M151.9, T23B7.2, jnk-1, Y57G11C.1130, T06D8.2, R186.3, rnp-5, F31F4.1, Y92H12A.3, F15E6.9, F57B10.8, rga-4, Y57G11C.20, Y75D11A.3, egl-30, C03F11.4, W08F4.11, btb-9, rab-18, srx-68, nssp-11, lim-7, M05D6.3,
ceh-82, K08D8.1, Y51H4A.13, C11H1.7, spd-3, C46E10.2, nhr-277, T07D3.6, F42A10.6, dbd-7, F53F4.1, ZC132.2, F53B6.13, F16G10.14
